# double kidney pelvis

Organism: Mus musculus
Source: Mouse Genome Informatics, Mammalian Phenotype annotations of single-gene genotypes

duplication of the funnel shaped proximal portion of the ureter that is formed by convergence of the major calices

Genes whose perturbation gives this phenotype (2):
- Plxnb2 (plexin B2): Plxnb2<tm1Matl>/Plxnb2<tm1Matl> PMID:21035938
- Lzts2 (leucine zipper, putative tumor suppressor 2): Lzts2<tm1.1Zsu>/Lzts2<tm1.1Zsu> PMID:21949185

Identifier: MP:0011803
Synonyms: double pyelum; double renal pelvis; duplex pyelum; duplicated pyelum; duplication of renal pelvis
Parent terms: is a abnormal kidney pelvis morphology
